autosomal recessive nonsyndromic deafness 29
Mus musculus, Rat Genome Database disease ontology annotations

An autosomal recessive nonsyndromic deafness that is characterized by prelingual onset with severe to profound, stable hearing loss and has material basis in mutation in the CLDN14 gene on chromosome 21q22.

Identifier: DOID:0110487
Synonyms: autosomal recessive deafness 29; AUTOSOMAL RECESSIVE NONSYNDROMIC HEARING LOSS 29; CLDN14-RELATED CONDITION; DFNB29
Parent terms: is a autosomal recessive nonsyndromic deafness
Evidence codes: IAGP association of genotype and phenotype; ISO sequence orthology

Genes annotated directly (1):
- Cldn14 (claudin 14): IAGP from MouseDO; ISO from OMIM
